resistance to chemicals: decreased (miconazole)
Saccharomyces cerevisiae S288C, Saccharomyces Genome Database phenotype annotations

Parent terms: is a resistance to chemicals: decreased

Genes whose perturbation gives this phenotype (169):
- AAC3: null, systematic mutation set PMID:24034557
- AFG3: null, systematic mutation set PMID:24034557
- AIM23 (Aim23p): null, systematic mutation set PMID:24034557
- AIM29 (Aim29p): null, systematic mutation set PMID:24034557
- AIM9: null, systematic mutation set PMID:24034557
- APQ12: null, systematic mutation set PMID:24034557
- ARO1 (pentafunctional protein ARO1p): null, systematic mutation set, at least 4-fold reduced MIC compared to 1 ug/ml wt MIC PMID:17553796
- ARO2: null, systematic mutation set, at least 4-fold reduced MIC compared to 1 ug/ml wt MIC PMID:17553796
- ARV1: null, systematic mutation set, at least 4-fold reduced MIC compared to 1 ug/ml wt MIC PMID:17553796
- ASF2: null, systematic mutation set PMID:24034557
- ATG11: null, systematic mutation set PMID:24034557
- ATG3 (Atg3p): null, systematic mutation set PMID:24034557
- BUD25: null, systematic mutation set PMID:24034557
- BUD27: null, systematic mutation set PMID:24034557
- CAX4: null, systematic mutation set PMID:24034557
- CBF1: null, systematic mutation set, at least 4-fold reduced MIC compared to 1 ug/ml wt MIC PMID:17553796
- CDC26 (anaphase promoting complex subunit CDC26): null, systematic mutation set PMID:24034557
- CDC50: null, systematic mutation set, at least 4-fold reduced MIC compared to 1 ug/ml wt MIC PMID:17553796
- CIK1: null, systematic mutation set PMID:24034557
- CLB2: null, systematic mutation set PMID:24034557
- CLC1: null, systematic mutation set, at least 4-fold reduced MIC compared to 1 ug/ml wt MIC PMID:17553796
- CNB1: null, systematic mutation set, at least 4-fold reduced MIC compared to 1 ug/ml wt MIC PMID:17553796
- COQ1: null, systematic mutation set PMID:24034557
- COQ4: null, systematic mutation set PMID:24034557
- COQ5 (2-hexaprenyl-6-methoxy-1,4-benzoquinone methyltransferase): null, systematic mutation set PMID:24034557
- COQ8: null, systematic mutation set PMID:24034557
- CRD1: null, classical genetics PMID:17702459
- CTF8: null, systematic mutation set PMID:24034557
- CTR1: null, systematic mutation set, at least 4-fold reduced MIC compared to 1 ug/ml wt MIC PMID:17553796; null, systematic mutation set PMID:24034557
- DID2: null, systematic mutation set PMID:24034557
- DRS2: null, systematic mutation set, at least 4-fold reduced MIC compared to 1 ug/ml wt MIC PMID:17553796
- DUN1: null, systematic mutation set PMID:24034557
- EAF3: null, systematic mutation set PMID:24034557
- ECM33: null, systematic mutation set PMID:24034557
- EFM4: null, systematic mutation set PMID:24034557
- END3: null, systematic mutation set PMID:24034557
- EPS1: null, systematic mutation set PMID:24034557
- ERG11: null, heterozygous diploid, competitive growth PMID:14718668
- ERG2: null, systematic mutation set PMID:24034557
- ERG24 (delta(14)-sterol reductase): null, systematic mutation set PMID:24034557
- ERG28 (Erg28p): null, systematic mutation set PMID:24034557
- ERG4: null, systematic mutation set PMID:24034557
- FAT1: null, systematic mutation set PMID:24034557
- FIS1: null, systematic mutation set PMID:24034557
- FYV6: null, systematic mutation set, at least 4-fold reduced MIC compared to 1 ug/ml wt MIC PMID:17553796; null, systematic mutation set PMID:24034557
- GCN5: null, systematic mutation set, at least 4-fold reduced MIC compared to 1 ug/ml wt MIC PMID:17553796
- GCR1: null, systematic mutation set PMID:24034557
- GCS1: null, systematic mutation set, at least 4-fold reduced MIC compared to 1 ug/ml wt MIC PMID:17553796
- GON7: null, systematic mutation set PMID:24034557
- GPB1: null, systematic mutation set PMID:24034557
- GPB2: null, systematic mutation set PMID:24034557
- GPP1: null, systematic mutation set PMID:24034557
- GRR1: null, systematic mutation set PMID:24034557
- GTO1: null, systematic mutation set PMID:24034557
- GUP1: null, systematic mutation set PMID:24034557
- HAA1: null, systematic mutation set PMID:24034557
- HFI1: null, systematic mutation set, at least 4-fold reduced MIC compared to 1 ug/ml wt MIC PMID:17553796
- HOF1: null, systematic mutation set, at least 4-fold reduced MIC compared to 1 ug/ml wt MIC PMID:17553796
- HPR1: null, systematic mutation set PMID:24034557
- ICT1: null, classical genetics PMID:9717239
- IES1 (Ies1p): null, systematic mutation set PMID:24034557
- IKI3: null, systematic mutation set PMID:24034557
- INP53: null, systematic mutation set PMID:24034557
- IRC25 (Irc25p): null, systematic mutation set PMID:24034557
- IZH2: null, systematic mutation set PMID:24034557
- LAS21: null, systematic mutation set PMID:24034557
- LCB4: null, systematic mutation set PMID:24034557
- LEA1: null, systematic mutation set PMID:24034557
- LOA1: null, systematic mutation set PMID:24034557
- MDJ1: null, systematic mutation set PMID:24034557
- MDR1: null, systematic mutation set PMID:24034557
- MEH1: null, systematic mutation set PMID:24034557
- MMS2: null, systematic mutation set PMID:24034557
- MNN10: null, systematic mutation set PMID:24034557
- MXR2: null, systematic mutation set PMID:24034557
- NAS2: null, systematic mutation set PMID:24034557
- NGG1: null, systematic mutation set, at least 4-fold reduced MIC compared to 1 ug/ml wt MIC PMID:17553796
- NQM1: null, systematic mutation set PMID:24034557
- NRG2: null, systematic mutation set PMID:24034557
- PCL7: null, systematic mutation set PMID:24034557
- PDR16: null, classical genetics PMID:9890948; reduction of function, classical genetics, reduction in the MIC from 20 ng/ml in wt cells to 2 ng/ml in the mutant PMID:25066473
- PDR5: null, heterozygous diploid, competitive growth PMID:14718668
- PET8: null, systematic mutation set PMID:24034557
- PEX2: null, systematic mutation set PMID:24034557
- PEX34: null, systematic mutation set PMID:24034557
- PEX4: null, systematic mutation set PMID:24034557
- PEX8 (Pex8p): null, systematic mutation set PMID:24034557
- PGS1: null, classical genetics PMID:17702459
- PMP3: null, systematic mutation set PMID:24034557
- PNP1 (purine-nucleoside phosphorylase): null, systematic mutation set PMID:24034557
- POC4 (Poc4p): null, systematic mutation set PMID:24034557
- PPM1 (leucine carboxy methyltransferase): null, systematic mutation set PMID:24034557
- PRE9: null, systematic mutation set PMID:24034557
- RCI37: null, systematic mutation set PMID:24034557
- RCY1: null, systematic mutation set, at least 4-fold reduced MIC compared to 1 ug/ml wt MIC PMID:17553796
- REG2: null, systematic mutation set PMID:24034557
- RMD8: null, systematic mutation set, at least 4-fold reduced MIC compared to 1 ug/ml wt MIC PMID:17553796
- RPL13B: null, systematic mutation set PMID:24034557
- RPL14A: null, systematic mutation set PMID:24034557
- RPS10A: null, systematic mutation set PMID:24034557
- RPS24B: null, systematic mutation set PMID:24034557
- SAN1: null, systematic mutation set PMID:24034557
- SDC1: null, systematic mutation set PMID:24034557
- SEC28: null, systematic mutation set PMID:24034557
- SEC66: null, systematic mutation set PMID:24034557
- SET6: null, heterozygous diploid, competitive growth PMID:14718668
- SGF11: null, systematic mutation set PMID:24034557
- SIN3 (transcriptional regulator SIN3): null, systematic mutation set PMID:24034557
- SIP18: null, systematic mutation set PMID:24034557
- SIR3: null, systematic mutation set PMID:24034557
- SIT4: null, systematic mutation set PMID:24034557
- SLT2 (mitogen-activated serine/threonine-protein kinase SLT2): null, systematic mutation set PMID:24034557
- SND3: null, systematic mutation set, at least 4-fold reduced MIC compared to 1 ug/ml wt MIC PMID:17553796
- SNF8: null, systematic mutation set PMID:24034557
- SNT309: null, systematic mutation set, at least 4-fold reduced MIC compared to 1 ug/ml wt MIC PMID:17553796
- SOD1: null, systematic mutation set PMID:24034557
- SOM1: null, systematic mutation set PMID:24034557
- SPF1: null, systematic mutation set PMID:24034557
- SPO22: null, systematic mutation set PMID:24034557
- SPT10: null, systematic mutation set PMID:24034557
- SPT20: null, systematic mutation set PMID:24034557
- SPT4: null, systematic mutation set, at least 4-fold reduced MIC compared to 1 ug/ml wt MIC PMID:17553796; null, systematic mutation set PMID:24034557
- SSD1: null, systematic mutation set, at least 4-fold reduced MIC compared to 1 ug/ml wt MIC PMID:17553796; null, systematic mutation set PMID:24034557
- SWI4: null, systematic mutation set PMID:24034557
- THP2: null, systematic mutation set, at least 4-fold reduced MIC compared to 1 ug/ml wt MIC PMID:17553796
- THP3: null, systematic mutation set PMID:24034557
- TPD3: null, systematic mutation set, at least 4-fold reduced MIC compared to 1 ug/ml wt MIC PMID:17553796
- TPO3: null, classical genetics PMID:24576949
- TPS2: null, systematic mutation set PMID:24034557
- TRA1: null, classical genetics PMID:37889998
- TRM9: null, systematic mutation set PMID:24034557
- TRP1: null, systematic mutation set, at least 4-fold reduced MIC compared to 1 ug/ml wt MIC PMID:17553796
- TRP2 (anthranilate synthase TRP2): null, systematic mutation set, at least 4-fold reduced MIC compared to 1 ug/ml wt MIC PMID:17553796
- TRP3: null, systematic mutation set, at least 4-fold reduced MIC compared to 1 ug/ml wt MIC PMID:17553796
- TUP1: null, systematic mutation set PMID:24034557
- TVP18: null, systematic mutation set, at least 4-fold reduced MIC compared to 1 ug/ml wt MIC PMID:17553796
- UBC13: null, systematic mutation set PMID:24034557
- UMP1: null, systematic mutation set PMID:24034557
- VID28 (glucose-induced degradation complex subunit VID28): null, systematic mutation set PMID:24034557
- VPS1: null, systematic mutation set, at least 4-fold reduced MIC compared to 1 ug/ml wt MIC PMID:17553796; null, systematic mutation set PMID:24034557
- VPS15: null, systematic mutation set PMID:24034557
- VPS16: null, systematic mutation set PMID:24034557
- VPS3: null, systematic mutation set PMID:24034557
- VPS36: null, systematic mutation set PMID:24034557
- VPS53: null, systematic mutation set PMID:24034557
- VPS65 (Dubious open reading frame; unlikely to encode a functional protein, based on available experimental and comparative sequence data; not conserved in closely related Saccharomyces species; 75% of ORF overlaps the verified gene SFH1; deletion causes a vacuolar protein sorting defect and blocks anaerobic growth): null, systematic mutation set PMID:24034557
- VPS69: null, systematic mutation set PMID:24034557
- VRL1: null, systematic mutation set PMID:24034557
- WHI2: null, systematic mutation set PMID:24034557
- YBL094C: null, systematic mutation set PMID:24034557
- YDR003W-A: null, systematic mutation set PMID:24034557
- YGL138C: null, systematic mutation set PMID:24034557
- YGR064W: null, systematic mutation set PMID:24034557
- YIA6 (NAD+ transporter): null, systematic mutation set PMID:24034557
- YIL092W: null, systematic mutation set PMID:24034557
- YJR056C: null, systematic mutation set PMID:24034557
- YLR202C: null, systematic mutation set PMID:24034557
- YLR358C: null, systematic mutation set PMID:24034557
- YML009W-B: null, systematic mutation set PMID:24034557
- YMR057C: null, systematic mutation set PMID:24034557
- YMR326C: null, systematic mutation set PMID:24034557
- YNL320W: null, systematic mutation set PMID:24034557
- YNL324W: null, systematic mutation set PMID:24034557
- YNR005C: null, systematic mutation set PMID:24034557
- YOR314W: null, systematic mutation set PMID:24034557
- YPK1: null, systematic mutation set PMID:24034557
- YPL077C (uncharacterized protein): null, systematic mutation set PMID:24034557
- YPR089W: null, systematic mutation set, at least 4-fold reduced MIC compared to 1 ug/ml wt MIC PMID:17553796
- ZRG17: null, systematic mutation set PMID:24034557
